Organism: Homo sapiens
Source: MSigDB 2026.2.Hs, BioCarta pathways

Members (7):
- BCL2 (BCL2 apoptosis regulator)
- EP300 (EP300 lysine acetyltransferase)
- KITLG (KIT ligand)
- MITF (melanocyte inducing transcription factor)
- KIT (KIT proto-oncogene, receptor tyrosine kinase)
- RPS6KA1 (ribosomal protein S6 kinase A1)
- CREB1 (cAMP responsive element binding protein 1)

Gene list: BIOCARTA_MELANOCYTE_PATHWAY
Melanocyte Development and Pigmentation Pathway
